GO0042800 histone methyltransferase activity h3 k4 specific
Homo sapiens, miEAA, miRWalk GO mature

microRNAs (43):
- hsa-let-7d-5p
- hsa-miR-18a-3p
- hsa-miR-197-3p
- hsa-miR-940
- hsa-miR-877-3p
- hsa-miR-17-5p
- hsa-miR-484
- hsa-miR-361-5p
- hsa-miR-27a-3p
- hsa-miR-30a-5p
- hsa-miR-128-3p
- hsa-miR-103a-3p
- hsa-miR-15b-5p
- hsa-miR-26b-5p
- hsa-miR-320a-3p
- hsa-miR-125b-2-3p
- hsa-miR-1227-3p
- hsa-miR-222-3p
- hsa-miR-30c-5p
- hsa-miR-7-5p
- hsa-miR-25-3p
- hsa-miR-151a-5p
- hsa-miR-193b-3p
- hsa-miR-1301-3p
- hsa-miR-324-3p
- hsa-miR-92a-3p
- hsa-miR-1-3p
- hsa-miR-196a-5p
- hsa-miR-760
- hsa-miR-30a-3p
- hsa-miR-122-5p
- hsa-miR-186-5p
- hsa-miR-124-3p
- hsa-miR-615-3p
- hsa-miR-708-5p
- hsa-miR-193a-3p
- hsa-let-7e-5p
- hsa-miR-92b-3p
- hsa-miR-320b
- hsa-miR-106b-3p
- hsa-miR-652-3p
- hsa-miR-335-5p
- hsa-miR-16-5p
